Organism: Homo sapiens
Source: Harmonizome dataset GO Biological Process Annotations 2025
Set type: biological process
Association: gene-biological process associations from curated gene annotations
Measurement: association by literature curation

Genes (211):
HTR2B, GDF2, ATP12A, CYB561A3, FLVCR1, ABCB7, RYR2, MT3, ABCB6, TMC6, MT1A, MT1M, SLC30A1, SCNN1B, PRKCA, BMP6, MT2A, SLC30A2, SLC39A10, ATP2B4, CTRC, MT1B, COX11, PLN, SCNN1A,
MT1HL1, CNNM4, CALCB, FXYD2, IREB2, SLC30A5, FRRS1, ATP1B1, MYC, SLC39A4, RGN, SLC11A1, ATP2A3, ATP6V1A, PICALM, TMEM165, ATP4A, COX19, SLC39A13, TMPRSS3, TMEM203, GLRX5, CCL7, DHRS7C, MT1E,
EDN1, STOML2, SLC4A11, TESMIN, PRNP, STC2, APP, STIM2, B2M, KCNMA1, SCNN1G, SLC11A2, VMA22, CCL13, ATP13A1, SLC9A1, ATP7A, ANKRD9, PTH1R, CCL19, ATP1A4, LCK, SLC8A2, CSRP3, SLC40A1,
ATP1B3, VAPB, CALR, ATP2A1, CCL14, ATP1A3, SLC41A1, ANK2, CHRFAM7A, SLC39A14, SLC46A1, SLC12A2, NDFIP1, ERFE, NPTN, EDNRA, TPT1, GCM2, SLC24A3, CCL15, ATP6V0A2, HJV, ATP1B2, TMPRSS6, SCARA5,
KCNJ2, CCL5, DRD5, MINPP1, CASQ2, CXCL12, TMC8, CCR1, DRD2, TRDN, SLC8B1, PRND, HTR2A, CCL8, HAMP, HEPHL1, RMDN3, EDN3, FXN, SLC30A10, SLC39A5, CYBRD1, ISCU, DMPK, ATP2C2,
CP, FBXL5, TMEM94, DRD3, SLC39A9, TF, CASR, ATP6V0D1, MT1X, MT1F, CD40, TPCN2, HTR2C, ACO1, CLDN16, ATP13A2, ATP7B, TRPM7, ELANE, TRPV4, SOD1, SLC24A5, ACVR2B, CAV1, CCL3,
BOLA3, ATP4B, SLC8A3, GLRX3, TFR2, SMAD9, STC1, PKHD1, SLC39A6, MT4, SLC24A1, MT1H, SPPL2C, CCL1, HFE, SLC30A8, CCL23, BOLA2B, CCDC22, TFRC, BOLA1, SLC24A4, ATP1A2, VMA12, CHERP,
ATP2C1, CCL11, ATP6V1G1, ARF1, SLC10A7, CCR2, SLC39A7, DRD4, EDN2, TNNI3, TRPA1, CDH5, SLC39A12, SLC22A17, SLC8A1, SMAD5, ATP13A5, SMAD4, MECR, CISD1, FTMT, SLC30A9, SMAD1, SLC30A7, SLC39A8,
HMOX1, ATP13A4, SCNN1D, YWHAE, ALAS2, NUBP2, MT1G, ATP13A3, STIM1, ATP6AP1, ATP2A2

Gene set: intracellular monoatomic cation homeostasis
Link: http://amigo.geneontology.org/amigo/term/GO:0030003
